GO term: cyclin-dependent protein serine/threonine kinase activator activity
Species: Drosophila melanogaster
Database: Gene Ontology annotations
Description: Binds to and increases the activity of a cyclin-dependent protein serine/threonine kinase.
Identifier: GO:0061575
Parent terms: is a cyclin-dependent protein serine/threonine kinase regulator activity; is a protein serine/threonine kinase activator activity
Aspect: molecular function
Evidence codes: IBA biological aspect of ancestor; IDA direct assay; IEA electronic annotation; IMP mutant phenotype

Genes annotated directly (3):
- Mat1 (Menage a trois 1): enables, IEA
- Cdk5alpha (Cdk5 activator-like protein): enables, IDA PMID:10837225; IEA; IBA
- CycY (Cyclin Y): enables, IMP (has input Eip63E) PMID:20059949; IBA

Genes annotated directly: enables, IBA (4):
- CycT (Cyclin T)
- Cks30A (Cyclin-dependent kinase subunit 30A)
- CycK (Cyclin K)
- Cks85A (Cyclin-dependent kinase subunit 85A)
